Cell type: Inner radial glial cell, Cortex
Species: Homo sapiens
Database: CellMarker 2.0
Papers: Human ALS/FTD brain organoid slice cultures display distinct early astrocyte and targetable neuronal pathology. Nature neuroscience 2021 (PMID 34675437)
Tissue: Cortex
Condition: normal

Marker genes (4):
- CENPU (centromere protein U): experiment (PMID 34675437)
- NUSAP1 (nucleolar and spindle associated protein 1): experiment (PMID 34675437)
- PCLAF (PCNA clamp associated factor): reported as KIAA0101; experiment (PMID 34675437)
- TOP2A (DNA topoisomerase II alpha): experiment (PMID 34675437)
